Organism: Homo sapiens
Source: Enrichr library HuBMAP ASCTplusB augmented 2022
Set type: marker genes of a cell type
Resource: https://hubmapconsortium.github.io/ccf-asct-reporter/

Genes (102):
AC073065.3, AC156455.2, ADAMTSL3, ADGRA3, AL023806.1, ALG11, ARHGAP42, ASB3, ATP9B, ATXN3, BLOC1S6, C4orf36, CA5A, CA6, CCDC122, CCDC125, CFAP54, CLN5, CTD-2521M24.4, CYP1A2, CYP3A5, CYSLTR1, FAM241A, FRK, FSIP2,
GADL1, GRAMD4P3, GSG1, HELB, HLA-DQA1, HSD17B2, HTN1, HTN3, HTRA4, INTU, IZUMO2, KCNA7, KCNJ15, KIAA1328, KIR3DX1, KLHL33, KPNA5, KYNU, L2HGDH, LCLAT1, LDHAL6CP, LINC02898, MAB21L3, MIPOL1, MOGAT3,
MORC4, MS4A10, MYLK3, NEDD4, NIBAN3, NOPCHAP1, ODF2L, OR4A14P, ORC4, PARP15, PCDHB1, PDE6A, PGM5P2, RASEF, REL, REXO1L1P, RP11-153M7.3, RP11-307A17.2, RP11-47I22.4, RP11-536C10.3, RP5-1000K24.2, RPAP2, SFT2D2, SH2D3A, SLC15A1,
SLC35E3, SLC38A6, SLC9A4, SLFN12L, SOD2, SPP2, STK3, SULT1B1, TAC1, TBC1D32, TBC1D8B, TFPI, TMEM182, TMEM212, TMEM45A, TMPRSS11BNL, TNFRSF9, TVP23C, UBE2Q2P1, UGGT2, UGT2A1, WDPCP, XRCC2, YES1, ZC3H11D,
ZNF26, ZNF66

Set: Inh L1-2 SST CLIC6 - Brain
